# monoatomic ion transmembrane transport

Organism: Mus musculus
Source: Gene Ontology annotations
Aspect: biological process
Further genes annotated only to more specific terms: 707
Evidence codes: IBA biological aspect of ancestor; IDA direct assay; IEA electronic annotation; IMP mutant phenotype; ISO sequence orthology

A process in which a monoatomic ion is transported across a membrane. Monatomic ions (also called simple ions) are ions consisting of exactly one atom.

Genes annotated directly (17):
- Asic1 (acid-sensing ion channel 1): acts upstream of or within, IDA PMID:14960591; IMP (occurs in CNS neuron (sensu Vertebrata); occurs in hippocampus) PMID:14960591; IMP (occurs in CNS neuron (sensu Vertebrata); occurs in cerebral cortex) PMID:15470133; IMP PMID:19376200 | involved in, ISO
- Asic2 (acid-sensing ion channel 2): acts upstream of or within, IDA PMID:14960591; IMP (occurs in CNS neuron (sensu Vertebrata); occurs in hippocampus) PMID:14960591; IMP (occurs in CNS neuron (sensu Vertebrata); occurs in cerebral cortex) PMID:15470133; IDA (occurs in neuron; occurs in spinal cord) PMID:18256271; 1 more
- Asic3 (acid-sensing ion channel 3): acts upstream of or within, IMP (occurs in neuron; occurs in dorsal root ganglion) PMID:19590043 | involved in, ISO; IEA
- Chrna7 (cholinergic receptor, nicotinic, alpha polypeptide 7): involved in, IEA; IBA; ISO
- Gja1 (gap junction protein, alpha 1): involved in, IEA; ISO
- Glra2 (glycine receptor, alpha 2 subunit): involved in, IEA; ISO
- Kcnk3 (potassium channel, subfamily K, member 3): involved in, IEA; ISO
- Kcnq2 (potassium voltage-gated channel, subfamily Q, member 2): acts upstream of or within, IMP PMID:18483067; IMP PMID:21466805
- Kcnq3 (potassium voltage-gated channel, subfamily Q, member 3): acts upstream of or within, IMP PMID:18483067; IMP PMID:21466805 | involved in, ISO
- P2rx1 (purinergic receptor P2X, ligand-gated ion channel, 1): involved in, ISO; IEA
- Ryr2 (ryanodine receptor 2, cardiac): involved in, ISO; IEA
- Slc24a2 (solute carrier family 24 (sodium/potassium/calcium exchanger), member 2): acts upstream of or within, ISO PMID:18166528
- Slc24a5 (solute carrier family 24, member 5): acts upstream of or within, ISO PMID:18166528
- Slc26a5 (solute carrier family 26, member 5): involved in, ISO; IEA
- Tmem120a (transmembrane protein 120A): involved in, IDA PMID:32084332
- Trpm5 (transient receptor potential cation channel, subfamily M, member 5): acts upstream of or within, IDA PMID:14657398 | involved in, IDA PMID:12842017
- Trpv1 (transient receptor potential cation channel, subfamily V, member 1): involved in, IMP (occurs in sensory neuron of dorsal root ganglion) PMID:22634729; IEA

Genes annotated directly: involved in, ISO (7):
Cnga3, Slc12a1, Kcnh1, Anxa6, Kcnc2, Htr2b, P2rx4

Genes annotated directly: involved in, IEA (72):
Atp13a4 Atp13a5 Atp6v1f Calhm1 Calhm3 Calhm5 Catsper1 Catsper2 Catsper3 Catsper4 Chrna10 Clca2 Clca4a Clcnka Gabra1 Gabra2 Gabra3 Gabra4 Gabra5 Gabra6 Gabrb1 Gabrb2 Gabrb3 Gabrd Gabre
Gabrg1 Gabrg2 Gabrg3 Gabrp Gabrq Gabrr1 Gabrr2 Gabrr3 Gjc1 Gjd3 Glra1 Glra3 Glra4 Glrb Gria1 Gria2 Gria3 Gria4 Grid1 Grid2 Grik1 Grik2 Grik3 Grik4 Grik5
Kcnh6 Kcnn2 Lasp1 P2rx7 Piezo1 Piezo2 S100a6 Sfxn1 Sfxn2 Sfxn3 Sfxn4 Sfxn5 Tmc3 Tmc4 Tmc5 Tmc6 Tmc7 Tmc8 Tmem37 Tmem63a Tmem63b Tpte

Genes annotated directly: involved in, IEA; IBA (16):
- Chrna1 (cholinergic receptor nicotinic alpha 1 subunit)
- Chrna2 (cholinergic receptor nicotinic alpha 2 subunit)
- Chrna3 (cholinergic receptor, nicotinic, alpha polypeptide 3)
- Chrna4 (cholinergic receptor, nicotinic, alpha polypeptide 4)
- Chrna5 (cholinergic receptor, nicotinic, alpha polypeptide 5)
- Chrna6 (cholinergic receptor, nicotinic, alpha polypeptide 6)
- Chrna9 (cholinergic receptor, nicotinic, alpha polypeptide 9)
- Chrnb1 (cholinergic receptor nicotinic beta 1 subunit)
- Chrnb2 (cholinergic receptor nicotinic beta 2 subunit)
- Chrnb3 (cholinergic receptor, nicotinic, beta polypeptide 3)
- Chrnb4 (cholinergic receptor, nicotinic, beta polypeptide 4)
- Chrnd (cholinergic receptor, nicotinic, delta polypeptide)
- Chrne (cholinergic receptor, nicotinic, epsilon polypeptide)
- Chrng (cholinergic receptor, nicotinic, gamma polypeptide)
- Htr3a (5-hydroxytryptamine (serotonin) receptor 3A)
- Htr3b (5-hydroxytryptamine (serotonin) receptor 3B)

Shown not to apply (1):
- Mlc1 (megalencephalic leukoencephalopathy with subcortical cysts 1 homolog (human)): involved in, IDA PMID:15367490

Identifier: GO:0034220
Synonyms: ion membrane transport; transmembrane ion transport
Parent terms: is a monoatomic ion transport; is a transmembrane transport
Child terms with annotated genes: establishment or maintenance of transmembrane electrochemical gradient (13); monoatomic cation transmembrane transport (667); monoatomic anion transmembrane transport (150)
